16265353-SuppTable1
Homo sapiens, Harmonizome dataset GeneSigDB Published Gene Signatures

Study: PMID:16265353
Link: http://genesigdb.org/genesigdb/signaturedetail.jsp?signatureId=16265353-SuppTable1
Set type: PubMedID
Association: gene-PubMedID associations by PubMedID of publication reporting gene signature
Measurement: association by data aggregation

Genes (181):
RPL8, TBX2, NONO, F11R, HMGA1, ACP6, MIR106B, EIF3C, KPNB1, HSP90AA1, DGKA, RAP1GAP, DDOST, ESRP2, RNF44, FKBP1A, SSH3, LRPAP1, POLR2H, CXXC1, SLC6A8, ELOVL1, SNRPA, SNORA20, PDIA3,
EIF2AK1, SNORA64, TAGLN2, TUBB4B, RGL2, TUSC3, P4HTM, PPIF, RBBP4, ZFP36L2, NSFL1C, PTBP1, SPINT1, ZMIZ1, CANX, TUG1, YWHAE, NDUFV1, TRIB1, AGRN, KDM5B, FXYD3, SRI, SLC38A1, GRN,
NOMO2, RNASET2, ILF2, IVL, CTNND1, MT1P3, SNORD14C, PPP1R14B, SLC2A1, KDELR1, PPDPF, AHCY, APOL1, HSP90AB1, GRSF1, GPI, NQO1, RETREG3, VEGFA, CAPN1, CRTAC1, MX2, TRIM27, DAPK1, PPP1CA,
SERINC3, HNRNPAB, AP2M1, ACY1, TBC1D3P2, PSMB3, ANXA10, SLC20A1, FAT1, KRT18, PUF60, P4HB, ARID1A, GTF2I, RPN2, SF1, POGK, TRIM28, NELFCD, BSG, TBX3, EXOC7, FIBP, ADD1, KRT19,
NME2, CAPZB, SNRPB, PPARG, PPP2R1A, UBA1, MGAT1, FABP6, ACTG1, ZNF160, ALDOA, STK24, TUBB, SULT1A1, LMNA, LRRFIP1, HMGCS2, FLNB, FABP5P11, KRT8, SDC1, CCNL2, SCAP, OXA1L, PGLS,
MZT2A, PTPRF, CSNK2B, ERBB2, NARF, GAREM1, NDRG1, CYP2J2, ADIRF, SHMT2, MDK, CAMK2N1, CD24P4, PDIA6, WDR6, FER1L4, BLTP2, SLC27A3, JUP, FUS, HSPA9, VDAC1, POM121, ACLY, PPIB,
SPG7, MYC, MAST4, NME1-NME2, HADHA, LAD1, ERGIC3, KRT7, GSTK1, SULT1A4, TXNIP, RBMS1, SEC31A, GNL3, LYPD3, FASN, ITGB4, HNRNPA1, HNRNPU, APLP2, DDX39B, LSM4, TRAK1, SLC9A1, BAG6,
IMPDH2, YWHAZ, ENO1, COMT, FGFR3, DCN
